# abnormal posterior eye segment morphology

Organism: Mus musculus (genes given as human orthologs)
Source: Harmonizome dataset MPO Gene-Phenotype Associations
Set type: phenotype
Association: gene-phenotype associations from phenotyping studies of knockout mice
Measurement: association by various assays depending on phenotype

any structural anomaly of any of the parts of the eye that lie in back of, or dorsal to, the lens (but not inclusive) (Mammalian Phenotype Ontology, MP_0005195)

Genes (491):
HS2ST1, LRP6, CABP4, PDE6A, GNPAT, INS, RELN, MMP9, SORT1, FZD4, PEX1, ADAM17, OTX1, PTF1A, OPN1SW, FGF10, CDHR1, SLC35F6, COL2A1, CDKN1B, SDHC, POLG2, FIGN, IL18, NRARP,
PIK3CG, MFSD8, RAB23, CTNS, PDGFC, VAX1, KDM4D, NOS1AP, AGAP1, TENM2, B4GALNT3, VSX1, USH1C, LRAT, FKRP, FH, PIK3CA, OPTC, MRPL10, FOS, PRDM16, KL, FYN, LEP, RHO,
CLN6, TFB1M, ALDH1A3, TFAP2A, ASCC3, NR2E3, MEGF11, RAG1, APAF1, CLN3, ASXL1, ASPA, FOXN4, MYO10, OAT, NPHP1, GPR143, PITX3, CDKN1C, L1CAM, SEMA3E, GUCY1A1, ERCC8, MYH10, TUB,
CLK1, PRIMPOL, TTLL4, DSCAM, CTSD, RHOJ, PRPF31, PFDN5, AIPL1, SETD4, GAS1, TLR4, BARHL2, BSN, UCHL3, BMP4, FST, NOTCH2, HES5, COL18A1, PDE6G, NEUROD1, SIX6, ACER1, CBS,
TTC8, MPP4, CLCN3, PLXNA4, CCDC88A, USH2A, MAB21L2, NCAM1, NOSTRIN, MERTK, PRSS56, CNGB3, PPARG, PRNP, LFNG, PPT1, HES1, GDF2, RAX, EGFL7, TSPAN12, BBS4, TCF4, FOXG1, RAF1,
PRKAB1, RTBDN, PANK2, FBXO11, PROX1, RS1, MTERF4, CASQ2, GJA10, NMNAT2, CLN8, PLAT, RRAS2, CHD7, NPHP4, PRPF8, PAX2, TYR, PMEL, RNF169, NOS2, RARB, PPP1R13L, EPHB1, CCND1,
CISD2, SIRT1, LPCAT1, POMGNT1, SOD2, THRB, GNPTAB, LAMA1, SSTR1, NTRK3, ATXN7, MAB21L1, RHOB, CLSTN1, MKKS, CCDC66, KLHL20, BEST1, ARHGEF15, CDKN2A, NKX6-2, ITGB5, CPAP, PDE6B, VLDLR,
SPI1, SLC30A8, TRIM2, LAMC1, ERC2, LCA5, SERPINC1, CHM, LAMB2, ALMS1, SLC24A5, FASLG, GNB3, CRX, MEIS1, GRK1, ITGB2, ROCK2, ANPEP, HR, SOX2, MAN2B1, CP, CLCN7, RDH12,
ASIC2, SRSF4, OTX2, MCOLN1, NR2E1, CLIC4, ITGB3, LAMC3, ROM1, E2F1, HPS1, GSK3A, EHD1, CRB1, TGFA, ASIC3, SAXO6, CSNK2A1, KXD1, ABCA4, PANX1, RBP3, MAPK8IP3, PRPH2, PROM1,
FOXE3, GNAT1, VEGFA, BLOC1S5, ITGA6, GJE1, PHYKPL, KITLG, ADAM15, CX3CR1, EFEMP1, RXRA, ARHGAP35, CACNA2D4, GRHL3, PLXNA2, FAT1, RDH10, PDCD1, RPE65, RP1, ANK2, SEMA4A, SFRP2, GUCY2D,
BMPR1B, LGR4, LIF, MITF, SCRIB, BBS5, IL6, FOXF2, MSX2, BCAR3, SLC17A5, ANGPTL4, ALCAM, SLX4, SERPINF1, TGFB2, LMO7, PDE6C, PDGFRB, EPAS1, CD36, ERCC6, GDF6, ADRB2, SLC1A3,
NRL, CEP41, LIMK2, CASP3, PKNOX1, BBS2, H2AX, SETMAR, SCYL1, ARL6, XRCC5, BMPER, AIFM1, GDF11, ZNF175, HPS4, RETREG3, MIB2, C1QTNF5, SLC38A10, EGFLAM, NRP1, PIAS2, PEDS1, FBXO7,
NXNL1, DOT1L, KIF14, MED1, MMP7, RPL24, ARHGAP25, SAG, UNC119, STRA6, RD3, PTGS2, NGFR, GNGT1, ADGRF5, GPR34, DSCAML1, CD320, TSFM, RBP1, UBE3B, MFRP, CRB2, CLCN2, LIM2,
FAT3, PER2, ASNS, GJD2, GUCA1A, PTPRF, CHSY1, PRPF3, CNGA3, FOXD1, CFAP36, VPS33A, PRKCZ, SV2B, FA2H, MMP14, DCC, ELK4, SLC4A7, NECTIN1, SECISBP2, MAL, LMX1B, BBS12, MTA1,
NDUFS4, CNGB1, ABCC6, NXNL2, GNAT2, TULP1, CACNA1F, NECTIN3, RPGR, ENPP1, BHLHE23, SAV1, SEMA6A, SPTBN4, AGTPBP1, PTPN13, DMD, RYBP, RPGRIP1, PXDN, MCPH1, TP53BP2, ACTN4, SLC6A6, MT-ND6,
BBS1, SLC9A8, LEF1, PHACTR4, ATP8A2, VSX2, BCL2, LDLR, CDH13, SMOC1, PYGO2, WNT7B, AIRE, TFAM, NDP, ATP1B2, MAP1B, RDH13, DDIT4, LYST, MARCKSL1, FAM151B, MAP3K1, LHFPL2, XXYLT1,
MEGF10, ANGPT2, NTN4, IRX5, TP53, RUNDC1, SSTR2, IRX6, TBC1D32, TDRD7, ICAM1, MYO7A, CD46, FAM117B, RLBP1, SPARC, NAGLU, NOS3, LHX2, LARGE1, OPA1, EPB41L5, YDJC, ARL3, APOE,
TTPA, KDM2B, PDGFB, AP3D1, GAP43, GRIP1, ALDH16A1, SLC1A1, COL4A1, TCF7L1, DNAJC5, GPHN, POU4F2, ALKBH1, SOD1, DLL4, WHRN, ZNF106, PAX6, SLC4A3, SEMA5B, DTNBP1, FREM1, MARCKS, DNASE1L2,
TRAPPC6A, CCL13, RORB, ELOVL4, ATP8A1, CCR2, HS6ST1, TIMP3, BLOC1S4, DCBLD2, CFH, OPN4, CROCC, ANKRD11, TICAM1, MYD88, GSR, NTRK2, DAB1, FSCN2, PLP1, BMP7, NAV2, BBIP1, HPS3,
CEP290, LRP5, OPA3, VAX2, GLI3, MMP2, AHR, SCN1B, RP1L1, AHI1, ATOH7, KAT14, BHLHE22, PIN1, F3, SPNS2

Link: http://www.informatics.jax.org/searches/Phat.cgi?id=MP:0005195
